# ZNF66 (zinc finger protein 66)

Organism: Homo sapiens
Source: ChEA3 tissue library, retina
Content: genes co-expressed with the factor in samples of this tissue

Co-expressed genes (300):
CTCFL, TPH2, B4GALNT2, ZNF850, RP11-551L14.4, IKZF3, SPC25, ZNF675, ITK, TMC2, ALG11, ERVW-1, ZNF506, MX2, CCDC144BP, LST1, ANKLE1, LHFPL5, CFAP69, GALR1, ZBTB8B, MGAT4C, TRAPPC3L, TECRL, ADH4,
PCDHA4, CHST12, UGT1A1, PGBD2, ACBD7, ZNF527, CORIN, SLC14A2, RP11-10O17.1, ACSM2B, CYB5R4, FCN1, AL596220.1, FAM106A, SUCLG2P4, SLC35E3, SPATA17, LCLAT1, ASB3, RGS13, GOLGA2P11, MACC1, OR11A1, PPP5D1P, NXNL2,
GDPGP1, FAM221A, SHISAL2A, PCDHB1, CCDC122, ANKRD20A3P, GPR82, OR7A5, FAM153B, SHISA9, REL, DNTTIP2, CD180, C10orf53, ANKS4B, PLIN5, RP5-1000K24.2, KLK2, TMEM236, ZNF519, AL354828.1, RNF125, CRYBB2P1, SLC19A3, GTSF1,
TOGARAM2, VNN3P, HERC2P5, ZNF562, RP11-307A17.2, ATP5MGL, LINC02898, CFAP251, HERC2P8, FIRRM, CMSS1, POTEC, XAF1, ZNF829, ELAPOR1, PGM5P2, DYNAP, AL023806.1, SCIMP, KLF8, ZNF665, IGFL2, RP11-153M7.3, CCL5, ANKRD20A19P,
PRRG3, EYA3, CHMP1B2P, SIGLEC10, HNRNPA1P54, HELB, MCM9, LCN15, MYLK3, CSPG4P12, TAC4, POU2AF1, XRCC2, FAM228B, ACKR2, TMEM213, NLRP11, MORC4, CCDC144A, ADAM29, SRD5A1, C4orf36, DNAH12, ZNF571, CFAP54,
SCML4, MYCBPAP, MS4A10, ZNF383, DELEC1, GNRHR2, FBXO15, NFX1, MTRFR, AC079753.4, WDPCP, APOL4, RPL3L, ZNF667, RP11-74M13.4, LECT2, CPN2, ZC3H11D, MOGAT3, PPIAL4G, SFT2D2, TMEM212, ASB4, CYP1A2, LRRC74B,
ZNF493, WFDC11, AC073065.3, KLRK1, SHC4, PLA2G4D, FPGT-TNNI3K, FFAR4, PARP15, MARK2P4, MCPH1, KCNJ6, DLEU1, KCNJ15, CYSLTR1, SULT1B1, KIAA1328, L2HGDH, RP11-159F24.2, EFHC1, SYCP1, TPM4P1, RPL23AP82, BTNL9, ORC4,
MYORG, CCNYL2, USP17L11, FRK, ZNF670-ZNF695, TMPRSS11BNL, RP11-504P24.3, CCL22, REXO1L1P, DNASE1L3, ATP10B, PLA2G7, ZSCAN30, CD226, AC009299.4, STRC, UGT2B15, TMEM182, FAM169BP, SLC9A4, INTU, PIK3C2G, VWA3B, FBXO24, CYLC2,
KIR3DX1, ACSM2A, ZNF971P, RPS6KA5, CDK4P1, ODF2L, FUT2, CYP46A1, EFCAB11, ATP5F1AP10, SFXN2, TCAF2, KCTD19, CLLU1, ADAM32, CLN5, NCKAP1L, FAM241A, MEFV, ZC3H12D, NECTIN4-AS1, CTD-3088G3.8, AP002962.1, KYNU, IQCF1,
RP11-15G8.1, CTC-281F24.3, WTIP, HSH2D, KLRD1, IL12RB1, CFAP74, GRAMD4P3, C2orf81, SLC38A6, HYKK, RASEF, RP11-402K9.1, FCRL5, MRPS17P1, SPTLC3, AGBL1, HLA-DQA1, LPO, AP4S1, C2orf92, ASPA, SPATA6L, GPX6, MS4A2,
ANKEF1, FSIP2, DNAH3, POTEI, ANKRD44, SPP2, F2RL3, KPNA5, MUCL3, FFAR2, RHOH, FGF13, KCNMB1, PXYLP1, FBXO40, OLA1P3, ABO, RP11-12A20.7, NBPF9, ALPK1, AC016712.1, CCDC162P, SLC28A2, GK5, NHSL2,
RBM28, HTR3B, RP11-58E21.1, CCDC125, CCDC169, RP11-157L3.11, ALG13, FAM47E, KIAA2012, AC004980.9, SLC44A3-AS1, MTND4P23, CYP3A5, CCL16, ANKRD36BP2, GLIPR1L2, MTCO1P1, TRPV3, ABCC9, EPPIN, GBP4, TPM3P9, NEDD4, MC2R, ACSF3
